microRNA set: GO0035666 trif dependent toll like receptor signaling pathway
Species: Homo sapiens
Database: miEAA, miRWalk GO mature

microRNAs (133):
- hsa-miR-145-5p
- hsa-miR-218-5p
- hsa-miR-93-5p
- hsa-let-7i-5p
- hsa-miR-155-5p
- hsa-miR-223-3p
- hsa-miR-29b-3p
- hsa-miR-7-5p
- hsa-miR-26a-5p
- hsa-miR-373-3p
- hsa-miR-1296-5p
- hsa-miR-30a-5p
- hsa-miR-139-5p
- hsa-let-7c-5p
- hsa-miR-16-5p
- hsa-miR-424-5p
- hsa-miR-141-3p
- hsa-miR-375-3p
- hsa-miR-143-3p
- hsa-miR-203a-3p
- hsa-miR-101-3p
- hsa-miR-93-3p
- hsa-miR-361-5p
- hsa-miR-199a-3p
- hsa-miR-30d-5p
- hsa-miR-423-5p
- hsa-miR-1-3p
- hsa-miR-342-3p
- hsa-miR-10a-5p
- hsa-miR-103a-3p
- hsa-miR-1229-3p
- hsa-miR-214-3p
- hsa-miR-140-3p
- hsa-miR-590-3p
- hsa-miR-23a-5p
- hsa-miR-335-5p
- hsa-miR-100-5p
- hsa-miR-320b
- hsa-let-7f-5p
- hsa-miR-125b-5p
- hsa-miR-20a-5p
- hsa-miR-182-5p
- hsa-miR-148b-5p
- hsa-miR-193b-3p
- hsa-miR-146b-5p
- hsa-miR-425-5p
- hsa-miR-18a-3p
- hsa-miR-423-3p
- hsa-miR-185-5p
- hsa-miR-663a
- hsa-miR-210-3p
- hsa-miR-503-5p
- hsa-miR-29c-3p
- hsa-miR-92a-1-5p
- hsa-miR-1226-3p
- hsa-miR-15a-5p
- hsa-miR-421
- hsa-miR-181b-5p
- hsa-miR-92b-3p
- hsa-miR-200a-3p
- hsa-miR-19a-3p
- hsa-let-7i
- hsa-miR-146a-5p
- hsa-miR-34b-5p
- hsa-miR-221-3p
- hsa-miR-26b-5p
- hsa-miR-196a-5p
- hsa-miR-25-3p
- hsa-miR-497-5p
- hsa-miR-200b-3p
- hsa-miR-24-3p
- hsa-miR-151a-3p
- hsa-miR-1226-5p
- hsa-miR-296-5p
- hsa-miR-28-5p
- hsa-miR-296-3p
- hsa-miR-27a-3p
- hsa-miR-760
- hsa-miR-324-5p
- hsa-miR-128-3p
- hsa-miR-96-5p
- hsa-let-7a-5p
- hsa-miR-148a-3p
- hsa-miR-484
- hsa-miR-1287-5p
- hsa-miR-766-3p
- hsa-miR-181a-5p
- hsa-miR-33a-5p
- hsa-miR-320a-3p
- hsa-miR-9-5p
- hsa-miR-30e-3p
- hsa-miR-769-5p
- hsa-miR-149-5p
- hsa-miR-122-5p
- hsa-miR-222-3p
- hsa-miR-195-5p
- hsa-miR-31-5p
- hsa-miR-132-3p
- hsa-miR-30b-5p
- hsa-miR-186-5p
- hsa-miR-29a-3p
- hsa-miR-199a-5p
- hsa-miR-124-3p
- hsa-miR-99a-5p
- hsa-miR-27b-3p
- hsa-miR-378a-3p
- hsa-miR-324-3p
- hsa-miR-125a-5p
- hsa-miR-15b-5p
- hsa-let-7b-5p
- hsa-miR-30a-3p
- hsa-miR-21-5p
- hsa-miR-615-3p
- hsa-miR-98-5p
- hsa-miR-106b-5p
- hsa-miR-30e-5p
- hsa-miR-17-5p
- hsa-miR-23b-3p
- hsa-miR-744-5p
- hsa-miR-374b-5p
- hsa-miR-215-5p
- hsa-miR-19b-3p
- hsa-miR-18a-5p
- hsa-miR-92a-3p
- hsa-miR-328-3p
- hsa-miR-34a-5p
- hsa-miR-483-5p
- hsa-miR-192-5p
- hsa-miR-330-5p
- hsa-miR-877-5p
- hsa-miR-769-3p
- hsa-miR-30c-5p
- hsa-miR-200c-3p
